# HMGA1 (high mobility group AT-hook 1)

Organism: Homo sapiens
Source: TFLink, small- and large-scale evidence

Targets (801):
A2M, ABCA10, ABCA4, ABCB5, ABI2, ABT1, ACACB, ACAD10, ACADL, ACBD7, ACIN1, ACOXL, ACSL3, ACVR1C, ADAM9, ADD3, ADGRF5, ADGRL3, ADH1B, ADORA2A, AFG3L2, AGK, AGPAT5, AHCYL2, AHI1,
AHSA2P, AIDA, AIG1, AKAP17A, AKAP9, AKR1C1, ALLC, AMD1, AMER2, AMY2B, ANAPC5, ANGPTL1, ANGPTL6, ANK3, ANKRD13C, ANKRD33, ANKRD44, ANKRD46, ANKRD7, ANKUB1, ANO10, ANXA10, ANXA2, ANXA5, AOX1,
AP2B1, AP4S1, APBA3, APC, ARFGEF1, ARHGAP10, ARHGAP11B, ARHGAP12, ARHGAP15, ARHGEF11, ARHGEF28, ARID4B, ARSD, ARSL, ASAH1, ASCC3, ASIC5, ASPH, ATF7IP2, ATG2B, ATG4A, ATM, ATP1B3, ATP6V0A4, ATP9B,
B3GALNT2, B3GNT6, BBX, BCAS3, BET1, BIRC8, BLTP1, BMP2, BMX, BNIP1, BOLA1, BORCS7, BORCS7-ASMT, BPNT1, BPTF, BRCA1, BRWD1, BSDC1, BUD31, C1orf167, C20orf173, C2CD5, C8B, C8orf34, CA5A,
CABYR, CACNB2, CALCOCO2, CALHM4, CAMKMT, CAPN7, CAPS2, CAPZA1, CBFA2T2, CBLN2, CCBE1, CCDC102B, CCDC138, CCDC158, CCDC172, CCDC178, CCDC66, CCDC73, CCDC82, CCDC88A, CCL28, CCNB1IP1, CCNB3, CCPG1, CCSER1,
CD163L1, CD36, CD38, CD44, CD55, CDC16, CDC25A, CDH1, CDK1, CDK17, CDKL1, CDKN2B, CENPF, CEP41, CEP76, CEP97, CFAP221, CFAP44, CFAP61, CFH, CFLAR, CFTR, CHMP7, CHN1, CHRM3,
CHRM5, CLDN16, CLEC2B, CLEC2D, CLHC1, CLINT1, CLK1, CLNK, CLUH, CLUL1, CLVS1, CMYA5, CNKSR2, CNN3, CNOT1, CNTN1, CNTNAP3, CNTNAP3B, COBLL1, COG3, COL21A1, COL6A3, COPS2, COPS3, COQ3,
CORIN, CPB1, CPD, CPNE4, CPNE8, CPSF3, CRB1, CRHBP, CRLS1, CROT, CRYAB, CS, CSN1S1, CTPS1, CTSD, CTTNBP2, CXCL1, CXXC1, CYB5R2, CYLD, CYP2C8, DAG1, DAND5, DAZAP1, DCLRE1C,
DCUN1D2, DCUN1D4, DDX18, DDX46, DDX5, DDX55, DDX60L, DEFB134, DENND2B, DEPDC1, DHRS9, DICER1, DIMT1, DIP2B, DIRAS2, DIS3L, DMAC2L, DMXL2, DNAH3, DNAJB13, DNAJB14, DNAJC2, DOCK7, DOP1B, DPY19L1,
DPYS, DRC8, DUS4L, DYNC2I1, DYNC2LI1, DYNLT3, DYNLT5, E2F5, EBF1, ECD, ECT2, EFCAB13, EFCAB8, EGLN3, EHBP1, EHMT1, EIF3J, ELK4, ELL2, EML6, EMSY, ENPP3, ENTPD4, EPB41, EPB41L5,
ERI1, ERICH6, ESF1, ESR2, ETFB, EXOSC9, EXT2, EYA4, EZH1, FABP2, FAM182B, FAM184A, FAM227B, FAM229A, FAM240B, FARP2, FBXO9, FCHSD2, FEZ2, FGL1, FMN1, FOCAD, FOXB1, FOXJ3, FOXK2,
FOXP2, FOXR1, FRMD3, FRYL, FSBP, FTO, FYTTD1, FZR1, G6PC2, GABRA6, GABRB3, GAL3ST1, GALK2, GALNT16, GAPT, GATA4, GFPT1, GIT2, GLRA2, GLRX2, GLRX3, GLS, GLT8D2, GLYAT, GNS,
GPC2, GPHN, GPR158, GPRIN3, GRAMD1B, GRK4, GSTM2, GSTP1, GTF3C1, GUCY2D, GYS2, HACE1, HBD, HBG2, HDAC9, HDDC2, HECTD4, HERC3, HERPUD1, HEXB, HHLA2, HLA-DOA, HNRNPLL, HOOK1, HPN,
HPS1, HSD17B12, HSPBAP1, HTR3A, HUS1, IARS1, ICOS, ID4, IFI44L, IFITM3, IFT80, IGF2, IGF2BP2, IGF2R, IGHV1OR21-1, IGHV3-48, IL15, IL18, IL1B, IL2RA, IL4R, IL6ST, ILDR1, IMPA1, INO80,
INPP5D, INSR, INTS3, INTS8, IP6K2, IQCF1, IREB2, ITGA3, ITGAV, ITGB3BP, ITGB7, ITIH5, ITM2B, ITPRID2, JAK1, JAM2, JPT2, KCNAB1, KCNK1, KCNMA1, KCTD2, KCTD3, KCTD4, KDM5A, KIDINS220,
KIF27, KL, KLF12, KLK14, KLKB1, KMT2E, KNL1, KNTC1, KPNA3, KRTAP22-2, KRTAP4-1, KRTAP4-5, KSR1, LAMA4, LAMB4, LANCL2, LBR, LDHB, LDLR, LEF1, LIFR, LINC02881, LIPN, LMO3, LPCAT2,
LPIN2, LRCH3, LRIG3, LRP5, LRRC37A3, LRRIQ1, LRTOMT, LSM14A, LYPD1, LYST, LYZ, MACF1, MAGEC3, MALT1, MAP4K3, MARK3, MBD1, MBIP, MCEE, MED6, MEGF10, MEIS2, MIA2, MICU2, MIR1915HG,
MKRN2OS, MLIP, MMP2, MOK, MON1B, MON2, MROH9, MRPL48, MRPL54, MRPS30, MRPS35, MSR1, MT-ND4, MT-ND4L, MTERF3, MTFR1L, MTMR12, MTPAP, MTPN, MTRR, MYBPC3, MYCBPAP, MYO1E, N4BP1, N4BP2L2,
NAA15, NAB1, NCAPD3, NCEH1, NCOR1, NDUFB7, NEGR1, NETO1, NF1, NFAT5, NFATC1, NFATC3, NFE2L2, NFIB, NFKBIZ, NFXL1, NIPA1, NKTR, NKX3-2, NOL6, NOTCH2, NPHP3, NRXN3, NT5C2, NT5DC1,
NUB1, NUBPL, NUCB2, NUMB, NVL, NXPH1, ODF1, OMA1, OOSP2, OPA1, OR2AJ1, OR2B2, OR4L1, OR7D2, OSGEP, P3H2, PABPC3, PAIP1, PAPOLA, PARD3B, PARP14, PARP16, PATJ, PCDHA2, PCDHB1,
PCDHB12, PCDHGA11, PCGF1, PCNX1, PCYOX1, PDE11A, PDE4D, PDE5A, PDGFRA, PDK4, PDLIM5, PDS5A, PDZRN3, PEX5, PHF8, PIAS2, PIBF1, PIEZO2, PIGC, PIGF, PIK3CB, PIWIL2, PKIA, PLA2G12A, PLAGL1,
PLCB1, PLCL1, PLEKHM1, PLOD2, PLS3, PNP, POP4, POU1F1, PPA1, PPFIA1, PPP1R12B, PPP1R2, PPP2CB, PPP2R5C, PRIMPOL, PRKN, PRPF39, PRPSAP2, PRR27, PRR5L, PRRG1, PRSS12, PSME4, PTGS2, PTPN13,
PTPN5, PTPRK, PTPRT, PXK, QRICH1, R3HDM1, RAB11FIP2, RAB31, RAB39B, RAB3GAP2, RAB6C, RAD51B, RAG2, RAI1, RALGAPA1, RANBP17, RAPGEF1, RASAL1, RASGRF2, RBKS, RBM44, RBMS3, REPIN1, RFLNB, RFTN1,
RFWD3, RFX2, RGS1, RGS12, RGS21, RGS9, RHOBTB3, RILPL1, RIOK2, RIOK3, RNF128, RNF13, RNF135, RNF19A, RNF212B, RNF213, RNF32, ROCK2, RPGRIP1L, RPL30, RPL37A, RPS6KA5, RRM2B, RSAD1, RTCA,
RTN4, RUBCNL, RUFY2, RUFY3, RYR3, SAMHD1, SANBR, SBF2, SCAF11, SCN2A, SCN7A, SCN8A, SCOC, SCUBE2, SDCCAG8, SDHC, SEC23A, SEC63, SEMA6B, SERPINB11, SETDB2, SF3B3, SFT2D1, SGK1, SH3YL1,
SHPRH, SIPA1L1, SLC12A2, SLC14A1, SLC18B1, SLC22A9, SLC25A16, SLC25A36, SLC2A3, SLC2A9, SLC38A9, SLC4A5, SLC6A16, SLCO1B3, SLMAP, SMARCA2, SMCHD1, SMG8, SMURF2, SMYD3, SNW1, SON, SORBS2, SORT1, SP1,
SPAG6, SPAG9, SPAM1, SPATA16, SPATA4, SPECC1L, SPG11, SPIDR, SPIN2B, SPTAN1, SPTLC1, SRGAP1, SRPRB, SRR, SRSF5, ST7, ST7L, STAG2, STAT1, STEAP2, STIL, STIM2, STRAP, SYNE1, SYNPO2,
SYTL1, TAAR1, TAAR8, TAS2R19, TAS2R42, TASOR, TASOR2, TBC1D1, TBC1D32, TCEAL1, TFDP2, TFEC, THADA, THG1L, THOC1, THOC2, TIAM2, TLE2, TLR7, TMEM132D, TMEM144, TMEM161B, TMEM225B, TMEM263, TMEM40,
TMEM50A, TMEM62, TMPRSS11A, TNFRSF19, TNFRSF25, TNIK, TNKS, TNNI3K, TP53, TP53BP2, TP63, TPR, TPTE2, TRAJ13, TRAV29DV5, TRAV9-1, TRHDE, TRIM31, TRIM54, TRIM60, TRO, TRPA1, TRPM7, TSHZ2, TSLIG3B,
TSPAN8, TTC39C, TWIST1, UBAP1L, UBD, UBE2E2, UBE2G2, UBE2U, UBE4B, UBR1, UBR5, UCHL3, UGT2B10, UGT2B11, UMODL1, UNC5D, UQCC6, URI1, USP14, USP2, USP3, USP34, USP39, USP45, USP6NL,
USP7, UTP15, VAV3, VBP1, VIRMA, VPS35, VSTM1, WAC, WDFY2, WDR19, WDR41, WDR7, WFDC10A, WFDC8, XBP1, XPA, XPO1, XRN1, YBX3, ZBED11, ZBED2, ZC3H14, ZC3H7A, ZDHHC2, ZDHHC20,
ZEB2, ZFAND2B, ZFAND3, ZFP30, ZMYND11, ZNF124, ZNF208, ZNF224, ZNF280D, ZNF317, ZNF536, ZNF554, ZNF561, ZNF592, ZNF638, ZNF675, ZNF729, ZNF732, ZNF737, ZNF781, ZNF84, ZNF880, ZNF99, ZNG1A, ZNG1C,
ZNG1E
